Organism: Homo sapiens
Source: Harmonizome dataset COMPARTMENTS Text-mining Protein Localization Evidence Scores
Set type: cellular component
Association: protein-cellular component associations from automated text-mining of biomedical literature
Measurement: association by text-mining

Genes (46):
LPIN3, TF, ACP3, TBPL1, TFRC, FDFT1, LMLN, ENTPD2, TMPRSS13, LGALS13, GABARAPL2, CNR1, PI4KB, SENP3, ALB, BBS1, SNED1, LAP3, ARL3, GABARAPL1, TMSB10, APOE, ACOT7, NUDC, PIKFYVE,
FANCL, TXNL4B, FTL, FTH1, GALP, USP9X, NMT1, CPB2, DNASE2, DNM2, CLINT1, SLC3A2, EIF2AK4, GABARAP, AQP3, SRRM1, SNORA29, ATG12, ARL6, FKBP1A, NT5E

Set: ciliary pocket
Invagination of the plasma membrane from which a cilium (also called flagellum) protrudes. (Gene Ontology, GO_0020016)
